retinitis pigmentosa 43
Homo sapiens, Alliance of Genome Resources disease annotations

A retinitis pigmentosa that has material basis in mutation in the PDE6A gene on chromosome 5q31-q33.

Identifier: DOID:0110379
Synonyms: PDE6A-RELATED CONDITION; PDE6A-RELATED DISORDERS; Rod-cone dysplasia 3; RP43
Parent terms: is a retinitis pigmentosa
Evidence codes: IAGP association of genotype and phenotype

Associated genes (1):
- PDE6A (phosphodiesterase 6A): implicated, IAGP
